# peptidoglycan-based cell wall organization

Organism: Escherichia coli K-12
Source: Gene Ontology annotations
Aspect: biological process
Evidence codes: IDA direct assay

A process that is carried out at the cellular level which results in the assembly, arrangement of constituent parts, or disassembly of the peptidoglycan-based cell wall.

Genes annotated directly (1):
- mrdB (peptidoglycan glycosyltransferase MrdB): involved in, IDA PMID:27643381; IDA PMID:37620344

Identifier: GO:0031504
Synonyms: peptidoglycan-based cell wall organisation
Parent terms: is a cell wall organization
